microRNA set: alpha DNA polymerase:primase complex (GO:0005658)
Species: Homo sapiens
Database: miEAA, GO Annotations indirect mature

microRNAs (209):
hsa-let-7a-3p, hsa-let-7a-5p, hsa-let-7b-3p, hsa-let-7b-5p, hsa-let-7c-5p, hsa-let-7d-5p, hsa-let-7e-5p, hsa-let-7f-1-3p, hsa-let-7f-2-3p, hsa-let-7f-5p, hsa-let-7g-5p, hsa-let-7i-5p, hsa-miR-1-3p, hsa-miR-106a-5p, hsa-miR-106b-5p, hsa-miR-1185-1-3p, hsa-miR-1185-2-3p, hsa-miR-122b-3p, hsa-miR-1234-3p, hsa-miR-124-3p, hsa-miR-125a-3p, hsa-miR-1260b, hsa-miR-1265, hsa-miR-1273h-5p, hsa-miR-1292-3p,
hsa-miR-130b-5p, hsa-miR-134-5p, hsa-miR-145-3p, hsa-miR-147a, hsa-miR-147b-3p, hsa-miR-149-3p, hsa-miR-150-5p, hsa-miR-15a-5p, hsa-miR-16-5p, hsa-miR-17-5p, hsa-miR-1827, hsa-miR-186-3p, hsa-miR-192-5p, hsa-miR-193b-3p, hsa-miR-197-3p, hsa-miR-199a-5p, hsa-miR-199b-5p, hsa-miR-202-3p, hsa-miR-20a-5p, hsa-miR-20b-5p, hsa-miR-21-3p, hsa-miR-210-3p, hsa-miR-2114-3p, hsa-miR-215-5p, hsa-miR-221-5p,
hsa-miR-222-3p, hsa-miR-2392, hsa-miR-24-3p, hsa-miR-26b-5p, hsa-miR-297, hsa-miR-300, hsa-miR-302a-3p, hsa-miR-302b-3p, hsa-miR-302c-3p, hsa-miR-302d-3p, hsa-miR-302e, hsa-miR-30a-5p, hsa-miR-30b-3p, hsa-miR-30c-1-3p, hsa-miR-30c-2-3p, hsa-miR-3117-5p, hsa-miR-3118, hsa-miR-3130-5p, hsa-miR-3136-5p, hsa-miR-3149, hsa-miR-3157-5p, hsa-miR-3160-3p, hsa-miR-3165, hsa-miR-3171, hsa-miR-3184-3p,
hsa-miR-34a-5p, hsa-miR-3605-5p, hsa-miR-3614-5p, hsa-miR-3622b-5p, hsa-miR-363-5p, hsa-miR-3689a-3p, hsa-miR-3689b-3p, hsa-miR-3689c, hsa-miR-372-3p, hsa-miR-373-3p, hsa-miR-381-3p, hsa-miR-383-3p, hsa-miR-3929, hsa-miR-3934-5p, hsa-miR-3940-3p, hsa-miR-3945, hsa-miR-4252, hsa-miR-4253, hsa-miR-4266, hsa-miR-4269, hsa-miR-4284, hsa-miR-4297, hsa-miR-4302, hsa-miR-4325, hsa-miR-4422,
hsa-miR-4433a-3p, hsa-miR-4438, hsa-miR-4439, hsa-miR-4455, hsa-miR-4458, hsa-miR-4474-5p, hsa-miR-4478, hsa-miR-4482-5p, hsa-miR-4487, hsa-miR-4500, hsa-miR-4513, hsa-miR-4649-3p, hsa-miR-4666a-3p, hsa-miR-4668-5p, hsa-miR-4683, hsa-miR-4695-5p, hsa-miR-4722-5p, hsa-miR-4728-5p, hsa-miR-4729, hsa-miR-4731-5p, hsa-miR-4753-3p, hsa-miR-4755-3p, hsa-miR-4768-3p, hsa-miR-4779, hsa-miR-4786-5p,
hsa-miR-4789-5p, hsa-miR-4793-3p, hsa-miR-4793-5p, hsa-miR-485-5p, hsa-miR-5001-3p, hsa-miR-5003-5p, hsa-miR-500b-3p, hsa-miR-508-5p, hsa-miR-5089-5p, hsa-miR-512-3p, hsa-miR-5197-5p, hsa-miR-519d-3p, hsa-miR-520a-3p, hsa-miR-520b-3p, hsa-miR-520c-3p, hsa-miR-520d-3p, hsa-miR-520e-3p, hsa-miR-520g-3p, hsa-miR-520h, hsa-miR-526b-3p, hsa-miR-548e-5p, hsa-miR-558, hsa-miR-5581-5p, hsa-miR-5582-5p, hsa-miR-5589-5p,
hsa-miR-5684, hsa-miR-606, hsa-miR-619-5p, hsa-miR-6500-3p, hsa-miR-6502-3p, hsa-miR-6506-5p, hsa-miR-6512-3p, hsa-miR-665, hsa-miR-6715b-5p, hsa-miR-6720-5p, hsa-miR-6730-3p, hsa-miR-6745, hsa-miR-6747-3p, hsa-miR-675-3p, hsa-miR-6778-3p, hsa-miR-6779-5p, hsa-miR-6780a-5p, hsa-miR-6785-5p, hsa-miR-6788-5p, hsa-miR-6790-3p, hsa-miR-6799-5p, hsa-miR-6807-5p, hsa-miR-6808-5p, hsa-miR-6820-3p, hsa-miR-6821-3p,
hsa-miR-6823-3p, hsa-miR-6849-3p, hsa-miR-6855-3p, hsa-miR-6857-3p, hsa-miR-6862-5p, hsa-miR-6882-3p, hsa-miR-6883-5p, hsa-miR-6884-5p, hsa-miR-6885-3p, hsa-miR-6888-5p, hsa-miR-6893-5p, hsa-miR-6894-5p, hsa-miR-7106-5p, hsa-miR-7107-5p, hsa-miR-7151-3p, hsa-miR-7160-5p, hsa-miR-7162-3p, hsa-miR-764, hsa-miR-766-3p, hsa-miR-7703, hsa-miR-7977, hsa-miR-8073, hsa-miR-8086, hsa-miR-887-5p, hsa-miR-888-3p,
hsa-miR-890, hsa-miR-92a-3p, hsa-miR-93-3p, hsa-miR-93-5p, hsa-miR-940, hsa-miR-942-5p, hsa-miR-98-3p, hsa-miR-98-5p, hsa-miR-99b-5p
